GO term: pyrimidine ribonucleotide biosynthetic process
Species: Rattus norvegicus
Database: Gene Ontology annotations
Description: The chemical reactions and pathways resulting in the formation of a pyrimidine ribonucleotide, a compound consisting of nucleoside (a pyrimidine base linked to a ribose sugar) esterified with a phosphate group at either the 3' or 5'-hydroxyl group of the sugar.
Identifier: GO:0009220
Synonyms: pyrimidine ribonucleotide anabolism; pyrimidine ribonucleotide biosynthesis; pyrimidine ribonucleotide formation; pyrimidine ribonucleotide synthesis
Parent terms: is a pyrimidine nucleotide biosynthetic process; is a pyrimidine ribonucleotide metabolic process; is a ribonucleotide biosynthetic process
Child terms with annotated genes: UMP biosynthetic process (10); UDP biosynthetic process (5); UTP biosynthetic process (9); CTP biosynthetic process (16); CMP biosynthetic process (4); pyrimidine ribonucleotide salvage (7); CDP biosynthetic process (2)
Aspect: biological process
Evidence codes: IBA biological aspect of ancestor

Genes annotated directly (1):
- Dhodh (dihydroorotate dehydrogenase): involved in, IBA

Further genes annotated to more specific terms (22):
Ak9, Cad, Cda, Cmpk1, Ctps1, Ctps2, Dck, ENSRNOG00000062879, Nme1, Nme2, Nme3, Nme4, Nme5, Nme6, Nme7, Uck1, Uck2, Uckl1, Umps, Upp1, Upp2, Uprt
